regulation of T cell receptor signaling pathway
Gallus gallus, Gene Ontology annotations

Any process that modulates the frequency, rate or extent of signaling pathways initiated by the cross-linking of an antigen receptor on a T cell.

Identifier: GO:0050856
Synonyms: regulation of T lymphocyte receptor signaling pathway; regulation of T lymphocyte receptor signalling pathway; regulation of T-cell receptor signaling pathway; regulation of T-cell receptor signalling pathway; regulation of T-lymphocyte receptor signaling pathway; regulation of T-lymphocyte receptor signalling pathway
Parent terms: is a regulation of antigen receptor-mediated signaling pathway
Regulates: regulates T cell receptor signaling pathway
Child terms with annotated genes: negative regulation of T cell receptor signaling pathway (15); positive regulation of T cell receptor signaling pathway (7)
Aspect: biological process
Evidence codes: IEA electronic annotation

Genes annotated directly (2):
- PTPRC (protein tyrosine phosphatase, receptor type C): involved in, IEA
- RC3H1 (ring finger and CCCH-type domains 1): involved in, IEA

Further genes annotated to more specific terms (22):
- PDCD1LG2 (programmed cell death 1 ligand 2)
- CSK (C-terminal Src kinase)
- EZR (ezrin)
- LAPTM5 (lysosomal protein transmembrane 5)
- DUSP22 (dual specificity phosphatase 22)
- SH2D1A (SH2 domain containing 1A)
- THY1 (Thy-1 cell surface antigen)
- LAG3 (lymphocyte activating 3)
- CARD11 (caspase recruitment domain family member 11)
- CBL (Cbl proto-oncogene)
- CBLB (Cbl proto-oncogene B)
- TESPA1 (thymocyte expressed, positive selection associated 1)
- CD274 (CD274 molecule)
- CD28 (CD28 molecule)
- PTPRJ (protein tyrosine phosphatase, receptor type J)
- UBASH3A (ubiquitin associated and SH3 domain containing A)
- DUSP3 (dual specificity phosphatase 3)
- TRAT1 (T cell receptor associated transmembrane adaptor 1)
- FYN (FYN proto-oncogene, Src family tyrosine kinase)
- RAB7L1 (RAB7, member RAS oncogene family-like 1)
- CD226 (CD226 molecule)
- CD81 (CD81 molecule)
